BL1861 (NRIP1)
Homo sapiens, Harmonizome dataset NURSA Protein Complexes

Set type: protein complex
Association: protein-protein complex associations by identification of protein in complex recovered using IP-MS
Measurement: protein complex by immuno-precipitation followed by mass spectrometry

Genes (352):
ACLY, ACTB, ACTC1, ACTL6A, ACTN3, ACTN4, AFG2A, AHCY, AK2, ALDOA, ALYREF, ANP32A, ANXA1, ANXA2, ANXA5, API5, ARFGAP2, ARFGAP3, ARHGAP1, ARHGDIA, ARHGEF2, ASNS, ASS1, ATIC, BAG2,
BRD4, BUB3, CACYBP, CALR, CAND1, CAPG, CAPZB, CBR1, CCAR1, CCAR2, CCT2, CCT3, CCT4, CCT5, CCT6A, CCT7, CCT8, CHERP, CKAP5, CLASP1, CLASP2, CLIC1, CNOT1, CNOT12, CNOT2,
COASY, CPS1, CPSF6, CSRP1, CSTA, CSTF2, CTNND1, CTTN, DCD, DDHD1, DDX17, DDX19A, DDX23, DDX39A, DDX3X, DDX3Y, DDX46, DDX5, DDX52, DHRS13, DHX15, DHX9, DIAPH3, DIDO1, DMBT1,
DNAH5, DNM2, DSG1, DSP, EEF1A1, EEF1A2, EEF1B2P3, EEF1D, EEF1G, EEF2, EFTUD2, EIF4A1, EIF4A2, EIF4A3, EIF4E2, EIF4H, ELAVL1, EMG1, ENO1, EPRS1, ERP29, EWSR1, EZR, FABP5, FEN1,
FGG, FLYWCH2, FSCN1, FTH1, FTL, FUBP1, FUBP3, FUS, G6PD, GANAB, GAPDH, GARS1, GATAD2A, GATAD2B, GCN1, GPI, GTF2I, GTF3C1, GTF3C3, HCFC1, HDAC1, HDGF, HDLBP, HELLS, HLTF,
HMGB1, HMGB2, HMGB3, HNRNPA1, HNRNPA2B1, HNRNPAB, HNRNPC, HNRNPD, HNRNPF, HNRNPH2, HNRNPK, HNRNPL, HNRNPM, HNRNPR, HNRNPU, HNRNPUL2, HRNR, HSP90AA1, HSP90AB1, HSP90B1, HSPA1B, HSPA1L, HSPA4, HSPA5, HSPA6,
HSPA8, HSPA9, HSPB1, HSPD1, IDH3A, ILF2, INTS1, IQGAP1, JUP, KHDRBS1, KHSRP, KIF21A, KIF21B, KIF23, KIF2C, KIF5C, KIFC1, KPNB1, LCP1, LDHA, LDHB, LMNA, LMNB1, LRIF1, LYZ,
MAD1L1, MAGED2, MARS1, MAT2A, MATR3, MED1, MKI67, MSH2, MSN, MTA2, MTAP, MTCL1, MTHFD1, MYH9, NACA, NDRG1, NELFA, NFATC2IP, NIBAN2, NONO, NPAT, NPM1, NSUN2, NUCLEOLIN, NUDC,
NUDT21, NUDT5, NUMA1, NUP155, P4HA1, P4HB, PARK7, PARP1, PCBP1, PCBP2, PDCD6, PDIA3, PDIA4, PDIA6, PDS5A, PEBP1, PGAM1, PGD, PGK1, PHGDH, PKM, PKP3, PLIN3, PLOD3, PPP1CB,
PPP1CC, PPP1R10, PPP2R1A, PRDX1, PRDX2, PRDX6, PRKCSH, PRPF19, PRR16, PSAT1, PSMA5, PSMA8, PSMB1, PSMB2, PSMB3, PSMC6, PSME3, PTBP1, PTCHD3, PUF60, RAB6A, RAB7A, RACGAP1, RAD50, RALGAPA2,
RAN, RANGAP1, RASGRF1, RBBP4, RBBP5, RBM14, RBM39, RCOR1, RFC2, RFC4, RFX5, RIF1, RPA2, RPL10A, RPL13, RPL18, RPL19, RPL7, RPL7A, RPLP0, RPS2, RPS27A, RPS3, RPS8, RPSA,
RRM2, RSRC1, RUVBL2, S100A9, SAMHD1, SAR1B, SARNP, SEPTIN2, SEPTIN9, SERPINB1, SET, SF3A1, SF3B1, SF3B3, SFN, SFPQ, SHMT1, SHMT2, SIPA1L3, SLK, SMARCA4, SMARCB1, SMARCE1, SMC1A, SMC2,
SMC3, SND1, SNRNP200, SNRNP70, SNRPA, SNRPA1, SNRPB2, STIP1, STX18, TAF15, TALDO1, TARDBP, TARS1, TCOF1, TCP1, THOC6, TKT, TLN1, TOP2A, TPD52L2, TPI1, TPM2, TPM3, TPR, TPT1,
TRIM28, TRIP13, TTN, TUBA1B, TUBA3E, TUBAL3, TUBB, UBA1, UBE2K, UBQLN1, USO1, UVSSA, VARS1, VAT1, VCL, VCP, VIM, VPS35, WDR5, XPO1, XRCC6, YWHAB, YWHAE, YWHAG, YWHAQ,
YWHAZ, ZNRD2
